# positive regulation of vascular endothelial growth factor signaling pathway (GO:1900748)

Organism: Homo sapiens
Source: miEAA, GO Annotations mature

microRNAs (1):
- hsa-miR-21-5p
